AT4G01280 (part 3 of 3)
Arabidopsis thaliana, AGRIS AtRegNet

DAP-seq targets, PMID 27203113, continued:
HB17, CYP81F3, AT2G34990, AT3G54070, AT4G09190, AT1G20690, TPR9, AT4G13600, AT1G31220, AT3G54580, FAB1B, AT4G12930, NIP5;1, AT4G11770, NRT1.5, NHL25, CRF4, AT3G27540, AT1G54905, AT5G28465, AT5G35605, KTI1, GA2OX4, AT4G05240, AT5G26990,
EDA5, AT5G24370, AT2G04460, AT5G19110, CDR1, ABAP1, AT3G25727, AT5G44530, AT5G42420, AT3G44450, PMT5, CLE19, CLE12, AT3G30737, DAG2, AT2G30300, ATG8B, RTFL2, FRUCT5, ATCRT1, AT5G01280, AT1G33950, AT1G13190, CLE11, AT2G05090,
AT5G26617, AT1G61670, AT4G08230, MYB95, RR19, SMO1-1, AT3G42148, AT1G20790, AT2G22620, AT3G54150, CIPK1, AT2G40620, AT5G54620, AT1G56400, AT2G05580, AT5G19250, AT4G23432, AT1G35510, AT1G71910, AT2G17305, IRT1, AT2G09860, AT3G27321, AT3G43123, PEX4,
AT5G16740, AT2G34270, AT3G42656, AT4G39820, PEL3, PROT2, SK15, TPPG, AT2G15010, PIFI, RFC3, AT3G26910, GPT2, AT1G76210, AT1G44641, CB5-C, AT5G22600, AT3G19323, AT1G35340, CML43, FP6, AT1G75891, AT4G16000, AT5G46310, AT4G37380,
MYBL2, AT1G65210, BLH4, AT4G02320, AT3G23370, AT3G29180, LCR1, SEC1B, AT1G57590, NUDT8, STP14, WRKY11, AT5G46600, AT2G39500, AT1G49330, OTP84, GRF1, PP2-B12, AT5G24450, AT5G36297, ATSYTF, AT2G47440, AT3G49890, AK-HSDH II, AT4G31130,
BRD4, AT2G13280, AT4G38810, AT3G29774, ACP3, MYB82, AT5G18600, EXO70D2, AT1G70770, AGP2, AT3G43960, AT1G59833, AT1G28510, AT2G04250, AT3G02290, AT1G34640, AT2G04500, AT2G15260, AT2G27950, ATMAK3, AT4G08874, AT3G58730, AT2G19980, AT5G41490, HB2,
AT3G42646, AT4G04547, AT5G62830, AT1G30080, AST91, MYB100, AT5G27925, AT5G33280, AT2G40560, FAO3, AT5G36260, AT2G37540, PRE5, AT3G23633, AATP1, AT5G07790, AT4G04100, AT3G09540, AT5G10150, AT2G05518, AT2G05730, NAC001, AT1G63105, AT3G33572, MIR165a,
AT5G59500, AT2G36402, AT1G61830, HB21, AT5G57500, AT4G12980, AT4G20115, TPS04, GATA3, MYB16, EIL1, AT3G42052, MYB20, ABCG13, SR1, AT2G44290, AT2G28140, AT1G16350, AT4G16580, AT4G18660, AT1G42430, AT2G43141, AT1G66450, AT5G36280, AT5G35240,
AT2G36970, AT3G06450, AT1G29070, ABS2, GN, AT1G41855, AT1G67480, DCP5-L, VLN4, scpl18, AT5G56350, AT4G08895, NRT1.7, AT2G16670, RAD23D, ERD6, AT4G11000, AT5G56840, AT5G38005, AT3G61721, AT1G24220, AT4G09649, AT3G58580, AT1G42525, CYP96A4,
AT2G05970, AT1G21530, AT4G15660, AT4G08670, UMAMIT31, FTRA1, LGT5, AT1G58602, AT2G34010, BRG1, CRR7, AT3G28220, ERF1, AT3G30310, AT2G10830, AT3G11690, AT1G75140, AT3G33575, CNGC15, GDU3, PWD, AT4G11540, AT2G25330, CIPK21, BSK2,
NAI1, LPR2, AUF2, APS4, AT2G33280, AT5G04030, AT4G15730, AT5G04710, ACC2, AT5G02210, AT3G20362, AS1, AT2G28280, SYP124, AT3G44757, UPL4, AT2G07360, AT2G40360, NAC083, AT2G02830, AT5G40275, AT3G22580, AT2G16015, BOA, AT3G43722,
MYB111, LCR27, AT2G14590, AT4G17210, CDC2, AT1G33370, NAKR1, AT4G10520, RAP2.4, P5CS1, AT2G15440, PAP3, scpl48, AT2G04050, CYCT1;1, AT3G25610, SHP1, AT2G05995, AT2G32320, AT3G45620, scpl23, AT2G14900, AT4G00280, ADF3, AT1G21920,
AT1G36200, HDG10, ATX1, MYB79, AT5G26610, AT2G03310, AT2G30032, AT2G04036, STP2, ASL1, REP, AT1G32110, NGA4, AT2G20360, AT2G15318, MYB122, LHCB4.3, AT5G35130, AT2G34000, AT1G69190, AT2G05160, SWEET11, AT1G06925, MLP43, SFH3,
SCRL3, AT5G51590, AT1G53050, AT1G47530, CCL, AT3G10035, PLA-I{beta]2, MYB115, AT1G30320, FRO5, FUR1, AT5G52890, AT2G40745, ARL2, AT1G46120, TCP12, UNE11, AT1G71280, PKR2, AT1G34545, AT3G29630, AT1G74940, AT1G68400, NIT1, Lhca5,
AT3G49950, AT3G46666, AT3G04020, AT5G13250, AT4G03890, AT1G31530, HRS1, ZFP2, AT2G04845, AT4G31630, GSTU26, SNL5, AT1G35535, BCAT3, AT1G53330, AT1G36480, CDS1, AT1G67050, AT4G08134, QUA3, AT1G54820, AT1G35050, FUT3, AT2G25760, CYP706A1,
AT3G10970, CYP81D5, AT1G63220, MIR157a, AT2G14878, AT3G10950, HK1, AT5G32975, CYP718, AT2G43610, RALFL26, WLIM1, MAKR4, AT5G08360, PHS1, AT4G09313, AT3G24670, AT4G02490, AT5G34905, AT1G75394, PUB9, AT5G63250, AT1G80970, CYP71B21, AIL5,
AT1G21670, AT4G12405, AT2G30820, NTMC2T4, LBO1, AT2G05670, GTC2, AT5G48320, AT3G48460, AT2G10256, AT4G17800, VPS15, AT3G15450, AT4G16680, AT2G10340, AT5G40640, SPDS3, AT5G05840, AT5G35525, AT2G28870, AT1G34570, SRP3, AT3G17265, MINE1, AT1G19170,
AT4G27810, AT5G51470, TIC, AT4G08872, NF-YA10, CBL8, GlcNAc1pUT1, AT3G29572, YUC8, AT4G00880, AT2G15140, AT3G29769, AT4G31320, AT1G35690, RAC10, VEL2, AT5G47160, EDA11, MYB92, AT4G00315, AT1G65150, AT2G12000, AT5G44860, AT4G16540, CYP710A4,
AT5G54215, AT5G67000, PPDK, AT4G34950, AT3G29515, AT2G17930, AT5G27850, CAM6, AT1G48820, AT2G28660, AT4G16920, AT3G21910, AT5G13830, FAD3, AT5G46010, AT4G18850, MOS7, SAMC1, TTN5, AT4G13370, AT5G43560, AT4G02910, AT5G45350, AT1G24250, AT5G28235,
AT3G27700, CRK, AT5G41720, AT1G69572, CIPK9, AT5G61865, AT3G27450, sks16, RD19, AT5G37478, NAC012, AT3G59710, ARV1, AT2G16460, ABCC6, AT1G36185, AT3G17261, AT1G47300, COR15B, AT2G15340, AT5G55050, CRLK1, PLDP1, AT1G15740, AT4G03420,
IDL4, RING, AT3G31317, AT3G44800, AT1G22110, AT5G53775, LCR4, AT5G35698, AT4G20200, AT4G17718, AT2G27930, AT5G44005, CLE14, AT4G33730, AZG2, AT1G76610, AT2G39640, AT5G63087, AT5G67050, BLH2, AT5G37530, AT5G06730, AT1G67950, AT3G56050, AT3G06070,
NRPD2B, PI4K GAMMA 7, AT4G00895, AT5G46890, NADP-ME3, MLO9, AT2G46630, AT1G22000, AT5G13980, AT3G61962, AT4G14020, TLP5, sks12, AT3G30460, AT5G50500, AT4G08960, AT3G29634, AT5G40981, AT1G23205, NDA2, AT1G24405, RCAR3, CYP71B12, AT2G34460, BAG2,
AT2G44320, AT1G35560, AT3G30840, HMGB4, AT3G23850, AT2G30020, AT5G54661, AT1G49790, AT1G32190, FBS3, AT3G47610, AT5G25360, XIP1, AT5G13600, AT4G15390, CRF11, AT4G22760, AT3G46360, STK, AT3G53960, AT5G50150, AT1G51040, AT4G03824, AT3G26260, AT3G33058,
AT2G37220, MYR1, UBC31, AT5G28237, AT5G26620, AT1G26430, BRI1, GPAT6, AT1G35630, AT1G26580, AT4G22060, ACR4, AT1G69250, TRANS11, PMT1, AT1G53420, ABCG33, XK-2, AT1G53440, AT1G69860, AT1G22230, AT5G18760, YUC1, AT3G14431, FAR5,
WRKY54, AT1G06710, AT3G17250, ATK3, AT1G47705, AT3G29647, AT3G11870, WRKY61, AT5G56980, AT1G31910, ELP1, AT2G25312, AT1G30760, AT1G63480, AT5G42645, ATJ1, AT1G51240, AT5G05140, AT1G33600, AT2G45220, RAP2.10, AT2G06296, GLIP1, AT3G22540, AT5G28664,
AT3G49350, UMAMIT47, AT2G03550, DOF6, EMB1241, PCS2, AT2G37140, AT1G73940, AT5G57126, AT3G27800, LTP, AT4G23030, AT5G33285, AT3G15518, AT1G02420, AT2G05680, AT3G07350, AT4G29930, LON3, AT2G05084, LCR48, NAC6, RAP2.7, EPF2, SCN1,
AT5G22170, SIP1, GA1, AT5G55560, AT2G28330, AT3G05685, AT2G16005, DET1, emb2394, AT2G18220, TGA7, ELF4-L4, AT5G39095, ROF1, BAS1, emb1129, AT4G18680, AT3G42410, AT4G08360, AT2G15695, AT4G23870, AT2G12760, AT5G17725, AT3G51750, EXLB1,
CER10, GR1, LCR59, AT3G45840, MYB3R2, CYP702A5, AT2G41225, MEE62, OFP16, AT3G22421, AT3G30721, SBT1.3, AT5G04250, CAO, AT4G14460, AT1G32880, PLPB, AT1G69760, AT3G05193, AT5G26150, AT1G70420, SCPL13, AT4G30690, MDP40, AT4G19580,
CAM7, AT3G29633, TRB1, TOP1ALPHA, AZI1, PGL2, AT5G05965, AGL72, AT2G27310, AT2G02520, RAN4, AT1G18850, AT2G07020, AT4G11790, AT2G05752, AT4G23590, AT3G51720, AT4G30370, FAH1, AT2G11235, AT2G12160, AT3G58795, AT2G45020, AT3G48490, AT5G36080,
AT1G76600, CSLD6, AT4G28181, AT3G25640, eIF6A, AT2G10670, AT5G45120, ASL5, MIR866, AT3G28923, AT3G52360, ARA-2, RALFL19, VEL1, AT5G19890, ETT, FUC95A, SCC3, AT5G35730, GT18, FMA, AT5G45200, ABCG3, AT2G28400, AT3G55960,
AT1G43845, AT1G62310, PCR2, AT4G24780, ABCG31, BOR5, GRP14, TCP2, AT5G57000, AT1G68552, AT1G43997, NPQ6, AT4G22030, AT2G12720, PMR6, MBF1B, AT5G44910, AT4G09670, AGD1, AT3G30834, AT2G15560, AT5G55410, AT3G21670, AT2G13770, AT4G11270,
MYB65, GB2, MAP65-7, UKL4, AT3G51560, AT1G58130, AT3G57680, BOR1, AT5G41450, AT2G37975, AT5G58810, AT1G21580, TS1, AT1G66870, RLK1, HSFA8, AT3G10310, MRE11, AT2G06420, RGF8, TOC1, AT3G28200, AT2G12400, ArRABA1h, AT2G07770,
AT2G23067, AT1G51802, AT5G50170, MEA, AT5G40000, AT2G39782, AT5G52882, APS1, AT1G54410, AO1, AT5G03775, ABI2, LDL3, LGT8, ALDH10A9, AT1G44740, AT3G21390, UMAMIT12, AL6, AT4G05230, RABA1e, AT1G69818, AT4G07664, AT1G12660, MIR396b,
AT3G14820, AT3G32112, UMAMIT4, AT4G09880, UGT74F1, AT2G01840, AT3G59350, GRP2, EDA40, AT5G32690, CYCA3;1, AT4G12426, AT5G60680, AT3G27809, MYB43, NACA5, IAA1, AT4G04925, GRF7, AT5G52410, AT1G02760, AT2G11420, AT5G47300, AT5G41940, AT5G37240,
FLS2, AT5G33303, AT1G48660, AT2G04860, KCO3, BETA-TIP, AP1, AT5G08520, VND7, AT5G54870, AT1G68470, bZIP6, UTR1, ALF5, AT2G04045, AT3G45810, MEE16, AT1G30550, AT3G25090, ROPGEF11, AT2G32280, AT5G49690, AT3G62499, AT3G44326, AT2G21580,
AT1G05575, TPX2, GC1, AT1G20070, CP29, AT5G26630, OZF1, AT5G67120, AT3G59110, AT3G20870, CID6, AT1G50040, AT3G32975, EMB2754, AT1G74830, CCR3, AT4G13264, LBD29, AT1G57710, AT4G16490, AT4G30050, AT1G28323, HCF136, AT3G22961, AT1G36650,
ARI11, VGT1, AT1G74490, AT3G56880, AT4G19239, AT5G12300, NIH, PDE331, GTR1, AT1G34360, SUC1, AT5G56960, MUR4, AT4G06611, AT4G35070, AT5G11460, AT1G63370, cPT4, AT2G22905, AT2G40630, AT1G66855, AT3G42115, AT4G18570, AT5G47818, HDA2,
FRA8, AT4G37175, AT5G52690, CSLB03, AT5G03668, ARI3, PUP2, TOPP5, AT5G11930, LFY, AT3G59500, AT3G51325, SnRK1.3, TRO, AT5G45190, NAC100, SLT1, AT1G30800, ETR1, AT5G51680, ARF10, FAR1, AT2G28040, AT5G30490, UPS5,
IAGLU, AT4G02487, NIP4;2, AT5G14480, ICK6, AT1G28307, AT1G11620, AT5G63480, AT2G36090, AT5G15110, AT5G38550, CBP20, AT3G15440, AT1G68185, AT3G53250, AT2G12900, AT5G37960, AT3G30867, TOE3, RLP20, AT5G44565, PPX2, HB34, AT1G68680, AT4G07713,
AT5G28010, AT1G24650, AT2G04033, AT1G43600, AT4G18501, TTG1, USPL1, LCR25, LSM8, KT1, AT5G19095, AT1G21695, AT4G39060, AT3G45680, AIG1, SPS1F, DEAR3, AT4G14620, AT2G25120, AT5G12010, AT1G32410, ALP, NAC085, SIAR1, AT5G22890,
AT2G25970, AT2G12646, AT2G20420, AT1G65070, AT2G22050, AT4G33480, AT2G25510, AT2G36320, AT3G61389, AT2G03860, MFP1, AT3G29110, AT5G51800, AT5G45510, AT1G45015, AT5G60142, TCP8, AT2G31040, BBX28, AT1G31440, AT3G60200, DPBF2, DWA1, ARI8, AT5G28642,
KIS, AT5G15400, AFO, WAV2, AT5G48655, AT5G52940, AT5G59950, NOV, AT5G66564, AT5G22555, AT5G49334, MIR396a, AT5G46820, TUB5, CYP89A9, AT5G16567, AT4G08510, AT1G51990, AT1G10650, AT4G33920, AT5G40460, VDAC1, AT5G39120, AT4G37290, AT2G28080,
BGLU34, AT1G62410, AT5G20310, AT3G29771, LNG1, HDG2, KNAT6, RTFL1, SNAP33, SEC6, SAHH2, AT2G24870, AT1G44180, AT1G48490, AT5G28130, AT2G18620, AT1G72690, AT3G21481, AT1G45163, AT5G28886, RL4, AT1G37000, AT5G44600, GLL22, AT1G34250,
AT3G32917, AT2G42350, AGP5, AT1G50954, AT5G16810, AT2G44240, AT2G22942, UPP, AT4G09760, LCR6, AT4G10870, AT1G51090, AT4G13970, AT3G54290, DYL1, AT1G31072, ERD5, AT3G02840, AT2G01913, AT1G52695, GSR 1, AT3G10974, AT3G45673, AT1G61850, RIC5,
PS2, AT3G18020, AT2G45380, AT2G47390, AT2G28220, AT4G19160, GRP7, AT1G11230, AT1G36740, CYP708A2, AT3G43240, AT3G19940, YUC10, AT5G03020, AT4G05460, AT2G19880, AT5G44770, AT1G52200, AT2G30760, AT4G39300, AP3, AT1G78840, AT5G15725, BPA1, AT5G09710,
AGL62, MYB56, AT1G38065, AT1G62835, AT3G27270, AT5G06800, AT3G21450, AT3G43330, PAP10, CYP705A5, AT3G24210, MKK3, AT3G53930, AT1G23037, AT4G06600, AGP9, AT2G24205, AT1G47450, AT5G03600, AT4G25400, AT1G63950, AT4G15050, BGLU24, AT4G13505, SK1,
ARI7, AT5G18610, NFXL2, BAG6, APRL6, AT3G23085, AT5G54560, AT5G56390, AT5G33240, AT1G22250, AT1G33440, CYP702A4P, AT4G36000, NPU, AT1G36130, AT1G07940, AT1G06060, AT1G08440, AT4G28397, AT1G35110, AT3G51700, SOB3, AT3G04550, SNC1, GPX1,
AT2G18860, AT4G16150, ISA1, AT5G65166, AT3G04330, AT2G31110, AtATG18a, AT5G61990, ELF4-L3, AT3G44245, CLE4, CRTISO, AT1G75190, AT2G05632, AT1G36675, BPC2, AT4G08160, TOM20-3, TPS10, AT3G49770, LZF1, AT5G58900, AT4G22610, BON3, AT5G48595,
AT1G28150, AT1G58561, AT2G02490, AT1G11145, AT2G04046, AT1G07280, AT4G08820, AT5G07800, OPT9, AAP6, AT4G07920, PCL1, AT5G43460, CYP71B19, AT1G68390, AT1G20820, IAA16, AT2G21120, AT4G01516, ZAT11, AT5G28288, TPS11, PSK4, LARP1c, AT2G18670,
AT1G51290, AT2G05390, AT1G29000, PEX11B, AT3G42924, AT1G51805, AT2G19180, APC2, AT3G15530, AT3G11591, HERK1, AT1G10040, AT5G27238, AT1G26130, UBC4, ELP, FAS1, AT2G15610, AT1G12600, AT1G33270, GATA20, A/N-InvC, AT5G51840, IPT1, AT5G61620,
CLL2, AT1G56620, TRM28, AT4G14250, AT2G17785, EXLA1, CCD8, ADC1, UGT85A5, SPL3, AT5G35607, AT3G15470, AT1G76728, AT5G54365, CYP96A15, AT5G38212, SEP4, AT2G12340, AT3G47800, J11, FYD, AT1G43660, AT1G13720, WRKY13, CLE16,
AT5G37475, AT2G23680, AT4G39420, AT3G26782, AT5G28560, AT3G29690, AT5G22920, AT4G08910, ELF5A-1, EXT3, AT4G22235, AT2G11630, AT5G18350, MIM, AT5G62360, AT4G33500, AT3G50764, AT1G28100, AT5G07640, AT3G62907, AT5G59110, TMT2, ROPGEF7, AT3G28710, IAA14,
AT3G58560, AT1G47330, AT1G14686, SKOR, AT2G04220, AT1G32090, SPPL4, AT1G69160, AT4G33890, SGR9, DREB2B, LAC12, AT3G44980, HSFA6B, AT3G29300, AT3G05610, AT3G58290, SWEET9, bZIP4, BGLU27, SPT, GEM, CPN20, AT5G10625, AT3G14200,
AT4G24050, BGLU22, EHB1, AT4G32295, XRI1, RABG1, AT4G05585, GID1C, AT4G12530, AT1G69090, AT3G19085, PUCHI, MIR319b, MYB99, AT5G04347, AT5G34431, AT3G12830, AT2G05700, VPS28-2, AT1G20640, AT3G46960, RecQl3, AT3G19663, BEL1, ACS5,
TT2, AT5G55875, AT5G28400, AT5G67390, AT1G73510, AT1G14160, AT3G16310, FT, AT2G27535, SCL5, AT2G13720, AT5G15980, AT3G29255, AT1G21810, MMH-1, AT1G34660, AT5G01215, TAG1, AT2G14793, AT3G24180, STOP1, AT4G04632, ADNT1, ARI5, ACR7,
AT5G45840, AT3G30778, AT1G01471, JAZ7, AT4G18530, AT1G68330, AT1G25300, GATL7, AT1G11220, AT1G33780, AT4G24110, AT1G30030, bHLH071, AT3G46280, AT1G34110, AT1G62070, SUC2, AT2G05812, AT2G01250, AT5G25430, MYB77, RHF2A, AT3G24870, AT1G73810, AT3G58300,
AT1G30740, AT5G20950, AT1G57777, AT4G16146, GDU6, AT2G35070, AT1G23410, AT3G28020, AT3G11590, AT5G50345, AT5G15670, AT1G02290, AGL79, CSLA01, AT5G61890, AT5G03920, CRY2, AT5G22090, AT1G77600, ARF13, SGF29b, NCED5, AT2G44820, GYRB3, AT3G44330,
CYP71B35, AGL94, RPL15, AT1G32860, AT1G73200, AT1G31500, PMT6, CLE43, MT1C, AT5G39870, NCED6, AT2G05020, AT5G35420, AT3G27350, GDPD2, RGXT1, AT1G03620, AT1G56385, AT3G28715, AT1G31780, AT4G08570, AT1G44286, AT1G65940, QWRF7, SLK2,
AT3G12640, AT2G42340, PAL1, AT1G54020, PUX4, AT1G43030, AT1G20300, YAB5, HA3, AT3G15960, AT1G64870, AT1G36070, AT5G02710, DND1, AT1G63140, AT1G64700, AT1G34160, AT2G40860, CLV3, SFR2, CYP96A10, AT2G13510, AT4G32920, ICME-LIKE2, AT2G01023,
PDF1.3, AT2G05410, AT3G21330, AT3G43930, AT1G77090, AT4G20820, AT2G03900, AT4G06639, AT4G13620, AT5G28885, AT1G42650, AT1G28120, AT4G16162, AT5G47940, AT5G63230, SHN1, AT4G32475, BGL2, LEJ2, ZML1, GAMMA-VPE, AT5G46020, AT1G42470, AT5G45973, AT3G59120,
AT5G27944, FNR2, AT1G15757, AT3G46470, ACBP5, AT3G47080, AT5G17840, AT1G72130, AT4G04693, AT4G01130, AT1G49180, AT5G28470, NF-YB4, AT3G28410, RRTF1, AT5G38690, AT4G14370, BBX14, AT5G35777, AT5G09780, AT3G60110, AT5G03660, MYB64, AT1G69526, AT3G28925,
AT2G07320, LAX2, AT1G63810, COL9, mMDH1, AT1G77200, AT1G36510, MYB110, AT2G16620, scpl29, AT5G41800, DA1, AT1G38149, AT1G33050, AT2G06845, AT2G15270, bZIP42, AT3G30281, ERF9, AT2G07521, ABCB27, AT4G07806, AT1G30473, AT4G05510, CSLG2,
GPT, AT1G66310, AT2G42100, AT5G27160, AT1G56418, AT5G54340, AGD2, AT1G54775, AT5G16070, AlaAT1, AT2G36410, AT3G54925, AT1G72080, MLP328, SNOR77, PUM7, AT4G00305, AT5G44578, AT5G11570, AGL53, BAG3, DAZ3, AT4G29630, AT2G11820, CAF1,
RABG3d, AT3G23605, AT2G24255, ROC2, AT4G05170, AT3G27150, AT2G28625, AT1G52840, AT4G34910, AT1G17665, CIPK7, AT1G62270, EXL3, AT1G48625, AT4G08995, AT2G20605, AT3G61160, AT1G76520, AT1G65200, AT2G31005, AT3G01961, NOL, AGL93, SBT5.4, LSH1,
AT5G43211, AT2G21290, FBP, AT2G28570, AT5G35555, AT4G34560, AT1G04480, AT1G16950, AT4G22990, AT2G36695, AT5G39560, AT3G42626, ARGAH1, CYCD6;1, DTX35, UBC25, AT1G53039, AT1G70505, AT4G12450, HDA15, AT1G30340, AT5G35800, AT4G30800, VPS2.1, AT5G48590,
AT1G79245, AT3G05858, AT1G54950, AT5G37790, AT3G05220, AT2G07740, AT3G24840, SULTR2;1, AT4G13100, GAE6, IREG2, GLP4, AT2G40350, RAPTOR1, AT2G31490, WRKY7, CYP705A32, MPK15, DD46, AGL90, ARI9, AT5G43830, AT3G43730, AT3G14320, AT5G27330,
ELF5, AT2G04280, AT5G03930, AT1G56020, AT4G06489, AT3G14452, AT5G38000, AT4G35270, AGP12, HAM3, ARC5, AT3G26486, AT2G45360, LCR36, ASL9, KCO5, AT2G05270, ARF17, ERD15, AT3G26750, AT4G26225, LCR86, AT2G20070, APS2, AT1G52618,
AT5G28821, UGT75B2, AT1G56610, AT1G53060, AT4G07675, TCP15, AT1G73210, AT5G35810, AT5G33075, AT4G08680, AT5G37520, AT3G48940, A/N-InvF, AT3G03272, JMT, ARF16, AT3G05830, AT3G18410, CW14, AT4G19800, AT1G21680, AT5G38930, AT2G21172, AT2G19806, AT4G07820,
AT3G16190, CYP735A1, ANAC026, AT4G39760, AT4G32870, AT3G44035, AT1G65032, AT4G15690, MYB14, CK1, TO2, AT2G35680, RCI3, AT1G19410, RGXT3, AT2G21420, AT5G01225, ORP2A, AT4G00420, AT2G33006, AT4G06674, SPL7, AT2G27080, AT1G18700, CYP71B5,
PCR1, SWEET4, AT2G10020, AT1G58007, AT2G45040, AT4G08094, CSY2, AT5G38100, AT3G21570, AT2G31540, NET1C, SUVH9, AT1G52342, AT2G03230, AT3G59750, AT5G49640, AT4G13490, PLC1, ROD1, AT5G58420, AT3G23900, AT1G56612, AT1G21140, AT4G21192, SADHU9-1,
AT1G67270, AT3G01860, DL1B, MYB41, ABF3, AT5G20760, IDD4, E13L3, AT1G80850, AT2G15630, SHA1, AT4G13580, AT1G21010, AT4G24973, AT2G19146, AT5G02460, AT5G28641, CYP94D1, AT4G06700, BBD1, HTB9, AT5G37560, AT1G17930, AT4G05620, AT4G20230,
ACD6, AT2G04790, AT1G57670, AT2G26790, GA2, TIL2, AT1G44045, AGL36, AT2G03650, AT2G15740, AT1G66180, AT1G52343, WRKY38, KDR, AT5G33270, AT5G40320, AT5G02950, AT1G57780, AT5G36015, AT3G29642, FTRA2, PRR9, TRM13, AT5G28463, AT5G37380,
CYP705A25, AT5G50290, AT3G44117, AT5G39850, MGDC, HMGB3, RAN1, AT1G32030, AT1G48170, LCR17, PCAP1, AT1G66060, AT4G39970, MIR160a, TPPC, PP2-A4, GA20OX1, AT1G29360, SDG21, LYM2, AT3G12981, AT2G19870, BRG2, PME2, AT2G41170,
SOB5, AT2G12780, GASA6, SOS4, AT5G46610, RbcX1, MBD13, CYP705A13, NAS4, COL5, CAS1, AT2G44250, DREB2A, HVA22J, SNRK2.9, AT4G08945, GolS4, AT1G46840, AT5G24040, SDF2, AT2G11165, AAO3, AT1G22767, AT5G28487, AT2G22807,
AT5G27760, AT1G77230, AT4G05490, AT1G67328, AT1G26610, AT3G21770, AT2G04700, AT1G52750, AT3G43580, MAN1, MBD12, AT5G53592, SYP72, AT2G24880, ARV2, AT4G32060, FUT4, AT4G13000, AT4G17850, AT2G15830, AT2G46580, EXL2, CWLP, AT3G29420, AT5G21130,
AT5G15000, NF-YA6, AT4G23820, AT4G19730, DECOY, AT2G46140, AT2G43620, AT1G30470, SEU, AT5G35540, PP2-A12, AGL91, AT3G51660, AT4G13500, BS1, AT1G02391, AT2G38970, AT1G58060, ADSS, PAP8, TES, AT5G32162, AT1G66760, FRO4, CHUP1,
LBD38, AGL12, AT5G39540, AT4G29760, AT3G08610, LCR16, AT3G43740, AT4G13455, AT5G44760, ECIP1, AT2G14840, AT1G49080, AT1G55207, ABCA5, AT1G48810, AT1G43140, AT4G09660, VFB1, TNO1, PYL13, SCRL20, AT3G11420, AT4G19452, GRP-3, AT5G37080,
PUB12, AT3G04545, MHX, AT5G38440, NF-YA4, CHX18, AT5G44060, AT1G62130, AT5G28698, PLT1, AT5G36090, SSL2, NRPB6B, AT2G37480, DD18, AT2G05200, AT2G23870, AT5G64010, NAC074, THI1, WOX11, PFK6, CPK30, AT3G28705, AT1G25422,
AT5G55970, AT2G21780, AT4G08028, AT5G35111, CYP71B20, AT1G16840, DREB2C, AT3G42390, AT3G28640, AT1G22490, AT2G13300, AT5G38920, AT3G06870, XBAT31, CYP714A2, AT2G19150, AT3G13000, PAH2, AT5G28671, AT4G09420, YUC6, SRT1, AT2G06880, AT5G50350, SAUR9,
AT4G08190, AT5G53920, AT4G08875, BRL3, PID2, AT1G03720, AT1G36350, ILL6, AT2G43445, AT5G44830, CYP71, AT2G37478, BGLU44, UGT71B8, AT5G55270, AT5G39240, LSH2, ACS8, AT3G59430, ZCF61, AT1G50790, RLP44, MYB49, HAT14, EPR1,
AT1G43020, ACR5, AT3G44955, AT1G01490, AT3G25260, AT2G06020, AT5G62580, AT1G42595, AT3G43833, AT2G03330, PPCK1, AT3G02120, AT3G43850, AT3G54190, AT2G20670, AT4G15053, AT1G49570, AT5G48900, AT2G23755, AT3G53680, AT1G37045, AT3G49910, BPG2, HB23, AT1G44510,
AT5G20670, AT2G32110, VSR2, AT5G35170, ALDH12A1, HB33, AT3G31365, AT5G57655, NF-YC6, AT2G29800, AT2G20270, AT4G19430, AT1G60690, AT1G59535, AT4G01140, AT4G19390, CYP71B25, P5CR, CLE2, AT4G13245, AT5G46560, AT4G08720, AT5G23890, AT4G09644, UMAMIT38,
AT1G75710, AT2G27229, DOG1, AT2G30660, TAS3b, SYP31, AT1G26410, AT1G26916, AT1G19740, AT1G36250, AT5G56310, AT3G49300, NF-YA2, TET4, AT5G27700, AT5G27345, SGT1B, AT5G52901, PP2-A3, AT5G50310, AT1G67700, AT3G11415, SUMM2, CYP735A2, TADA,
MCM6, AT1G27100, MYB30, SDHAF2, MUG1, PLDALPHA2, AT2G47150, AT4G12070, AT1G15015, SNX1, AT1G68500, AT5G53960, ENODL14, AT2G15045, GASA5, AT4G07940, AT2G42450, AT5G56480, AT5G40270, TPR3, PYL12, JAZ1, LHCB2.1, AT3G21650, AT1G30820,
MIR167d, AT3G30393, MPK1, GGT4, AT4G37220, AT5G28220, AT5G25045, AT1G15560, AT3G49560, AT5G37880, ABCG11, HIPL2, MIR849, AT3G16020, AT3G06620, AT5G45960, AT5G38810, AT2G40711, AGO1, AT3G03440, ABA3, AT1G40099, AT3G42791, AT5G50060, AT1G61900,
AT5G28830, AT2G38090, AT3G29800, EMB2765, AT2G17115, AT1G28610, AT1G60000, AT2G14600, NRT2:1, AT3G46710, AT5G38350, AT2G22210, AT5G60720, AT1G16740, ATG2, ABCA3, AT5G35413, AT4G16660, MYB61, KRP2, MSL2, AT1G35780, AT1G76140, AT3G05170, AT2G21130,
AT3G43442, AT5G27530, AT4G36925, AT5G63340, RTFL21, AT5G39910, RECA2, AGL80, AT1G31258, AT2G14350, AT2G02835, AT3G16180, AT1G58150, AT1G05330, AT5G27340, ATE1, TCP1, AT1G33770, AT2G04490, UBP3, AT4G33120, AT2G43160, AT3G27680, AT3G45260, AT1G10690,
AT2G03910, AT1G60890, UVR8, ATC, MYB78, AT3G03826, AT2G28085, REV, AT2G15000, AT4G07507, PDIL5-2
